PMC4823079-oncotarget-07-2889-s007.xlsx-Feuil1-Supplementary Table 6 AEU Events Shared By WT1-expressinf Cells And Fresh AML Samples WT1
Homo sapiens, Enrichr library Rummagene transcription factors

Study: PMC4823079
Set type: gene sets mined from supplementary tables of open-access papers
Resource: https://rummagene.com/

Genes (53):
RANBP17, PRSS2, PRKACA, GINS1, SLC23A3, LAMTOR3, RPL23, LSM5, PHC2, MBOAT2, NDRG2, STAP1, GAL3ST4, KLHL13, RNF220, PBX1, RAD51, CDCA7L, DSN1, ATL1, LTF, NT5DC2, MXI1, AVIL, CPNE3,
CPXM1, EXT2, RAB37, HK1, ELOVL5, CMC1, BRCA1, ZNF827, PRSS3, PRSS1, CDK18, HILPDA, ABLIM1, PLSCR4, PTPRC, RIPK1, DHX32, NHEJ1, SLC43A2, MYADM, SCN9A, PLS1, PRSS3P2, NDRG1, FAM13A,
PEF1, ACRBP, CA13
